Organism: Mus musculus
Source: MSigDB 2026.2.Mm, Mammalian Phenotype Ontology

Members (61):
Acvrl1, Aph1a, Arap3, Atp7a, Bmp10, Casp8, Ccm2, Ccnf, Chm, Cubn, Dicer1, Dll4, Efnb2, Ephb4, Fbxw7, Flt4, Fn1, Foxo1, Fzd5, Gt(ROSA)26Sor, Hand1, Hif1a, Jag1, Kat7, Kctd10,
Map3k3, Map3k7, Mapk14, Mapk7, Mib1, Myl7, Nsdhl, Ovol2, Pak4, Piezo1, Pik3ca, Plpp3, Poglut1, Ptk2, Ptpn11, Ptprb, Ptprj, Rasip1, Rbpj, Reck, Runx1, Slc34a2, Slc8a1, Smad5, Sox7,
Tbx20, Tek, Tgfbr1, Tjp1, Tmem100, Ttn, Ubr4, Ubr5, Wasf2, Wnk1, Zmiz1

Set: MP_ABNORMAL_VITELLINE_VASCULAR_REMODELING
anomaly in the conversion of the primary (honeycomb-like) vascular plexus of the yolk sac into a mature vascular network
Exact source: MP:0004076
